# Human adenovirus 41 VI

Organism: Homo sapiens
Source: Enrichr library Virus-Host PPI P-HIPSTer 2020
Set type: human proteins that interact, or are predicted to interact, with a virus or viral protein
Resource: http://phipster.org/

Genes (27):
- YWHAB (tyrosine 3-monooxygenase/tryptophan 5-monooxygenase activation protein beta)
- HSPA4 (heat shock protein family A (Hsp70) member 4)
- EP300 (EP300 lysine acetyltransferase)
- MDM2 (MDM2 proto-oncogene)
- STAT3 (signal transducer and activator of transcription 3)
- YWHAG (tyrosine 3-monooxygenase/tryptophan 5-monooxygenase activation protein gamma)
- YWHAH (tyrosine 3-monooxygenase/tryptophan 5-monooxygenase activation protein eta)
- YWHAQ (tyrosine 3-monooxygenase/tryptophan 5-monooxygenase activation protein theta)
- YWHAZ (tyrosine 3-monooxygenase/tryptophan 5-monooxygenase activation protein zeta)
- CTNNB1 (catenin beta 1)
- HSPA8 (heat shock protein family A (Hsp70) member 8)
- HSPA5 (heat shock protein family A (Hsp70) member 5)
- BAG3 (BAG cochaperone 3)
- APP (amyloid beta precursor protein)
- SFN (stratifin)
- UBC (ubiquitin C)
- GRB2 (growth factor receptor bound protein 2)
- VARS1 (valyl-tRNA synthetase 1)
- CSNK2A1 (casein kinase 2 alpha 1)
- ATM (ATM serine/threonine kinase)
- SRC (SRC proto-oncogene, non-receptor tyrosine kinase)
- BRCA1 (BRCA1 DNA repair associated)
- GSK3B (glycogen synthase kinase 3 beta)
- YWHAE (tyrosine 3-monooxygenase/tryptophan 5-monooxygenase activation protein epsilon)
- RAD23B (RAD23 nucleotide excision repair protein B)
- CDK2 (cyclin dependent kinase 2)
- UBD (ubiquitin like modifier D)
